Organism: Homo sapiens
Source: Harmonizome dataset GO Biological Process Annotations 2023
Set type: biological process
Association: gene-biological process associations from curated gene annotations
Measurement: association by literature curation

Genes (34):
POP1 ZCCHC8 DICER1 EXOSC3 EXOSC5 TRIR WDR82 EXOSC6 RBM7 SLFN12 LIN28B ZC3H4 ZC3H12A LIN28A DEDD2 NUDT16 SND1 EXOSC10 SLFN14 SLFN13 DIS3L EXOSC4 DIS3L2 ANG DIS3
ELAC2 NUDT16L1 ERN2 TUT4 PARN EXOSC2 MTREX TENT4B XRN1

Set: ncRNA catabolic process
The chemical reactions and pathways resulting in the breakdown of non-coding RNA transcripts (ncRNAs). Includes the breakdown of cryptic unstable transcripts (CUTs). (Gene Ontology, GO_0034661)
Link: http://amigo.geneontology.org/amigo/term/GO_0034661
